Organism: Rattus norvegicus
Source: miEAA, GO Annotations indirect mature

microRNAs (3):
- rno-miR-17-5p
- rno-miR-124-3p
- rno-miR-98-5p

microRNA set: regulation of feeding behavior (GO:0060259)
